regulation of long-term synaptic potentiation
Homo sapiens, Harmonizome dataset GO Biological Process Annotations 2023

Any process that modulates the frequency, rate or extent of long-term synaptic potentiation. (Gene Ontology, GO_1900271)

Link: http://amigo.geneontology.org/amigo/term/GO_1900271
Set type: biological process
Association: gene-biological process associations from curated gene annotations
Measurement: association by literature curation

Genes (32):
- NSG1 (neuronal vesicle trafficking associated 1)
- CHRNA7 (cholinergic receptor nicotinic alpha 7 subunit)
- APOE (apolipoprotein E)
- ADCY1 (adenylate cyclase 1)
- FAM107A (family with sequence similarity 107 member A)
- INS (insulin)
- AKAP5 (A-kinase anchoring protein 5)
- ADCY8 (adenylate cyclase 8)
- SQSTM1 (sequestosome 1)
- APP (amyloid beta precursor protein)
- CYP46A1 (cytochrome P450 family 46 subfamily A member 1)
- GSK3B (glycogen synthase kinase 3 beta)
- YTHDF1 (YTH N6-methyladenosine RNA binding protein F1)
- NOL3 (nucleolar protein 3)
- LGMN (legumain)
- EPHA4 (EPH receptor A4)
- SLC18A3 (solute carrier family 18 member A3)
- LILRB2 (leukocyte immunoglobulin like receptor B2)
- PTN (pleiotrophin)
- SHISA7 (shisa family member 7)
- CALB1 (calbindin 1)
- ABL1 (ABL proto-oncogene 1, non-receptor tyrosine kinase)
- EPHB2 (EPH receptor B2)
- SHANK3 (SH3 and multiple ankyrin repeat domains 3)
- SCGN (secretagogin, EF-hand calcium binding protein)
- FXR1 (FMR1 autosomal homolog 1)
- RELN (reelin)
- ZDHHC2 (zDHHC palmitoyltransferase 2)
- AGER (advanced glycosylation end-product specific receptor)
- CALB2 (calbindin 2)
- TYROBP (transmembrane immune signaling adaptor TYROBP)
- EIF2AK4 (eukaryotic translation initiation factor 2 alpha kinase 4)
